Relations of Homo sapiens TLL1 in curated interaction databases, through Pathway Commons

TLL1 interacts with APP (BioGRID) [PMID 21832049]; BMP1 (IntAct/BioGRID) [PMID 28514442, 33961781]; CHRD (HPRD) [PMID 10479448]; DDX39A (BioGRID) [PMID 32393512]; HNRNPL (BioGRID) [PMID 28611215]; KRT17 (BioGRID) [PMID 29859926]; SLCO1A2 (BioGRID) [PMID 28514442, 33961781]; TGOLN2 (BioGRID) [PMID 35696571].